oocyte of mature follicle
Mus musculus, Alliance of Genome Resources curated wild-type expression

Identifier: EMAPA:30779
Parent terms: is a oocyte of antral follicle; part of ovary mature follicle
Aspect: anatomical structure

Genes expressed here (9):
- Cpt1b (carnitine palmitoyltransferase 1b, muscle): (TS28, RT-PCR) PMID:20686180
- Ddx4 (DEAD box helicase 4): (TS28, immunohistochemistry) PMID:28818995
- Folr2 (folate receptor beta): (TS28, immunohistochemistry) PMID:27122634
- Nlrp14 (NLR family, pyrin domain containing 14): (TS28, immunohistochemistry) PMID:15590904
- Nr6a1 (nuclear receptor subfamily 6, group A, member 1): (TS28, immunohistochemistry) PMID:12493724
- Ric8a (RIC8 guanine nucleotide exchange factor A): (TS28, immunohistochemistry) PMID:26062014
- Rif1 (replication timing regulatory factor 1): (TS28, immunohistochemistry) PMID:15042697
- Sebox (SEBOX homeobox): (TS28, RNA in situ) PMID:10922053
- Yap1 (yes-associated protein 1): (TS28, immunohistochemistry) PMID:26985001
